Organism: Homo sapiens
Source: Harmonizome dataset ESCAPE Omics Signatures of Genes and Proteins for Stem Cells
Set type: PubMedID
Association: gene-PubMedID associations by PubMedID of publication reporting gene signature
Measurement: association by data aggregation

Genes (1084):
ABTB2, ADAM12, ADAMTS1, ADAMTS19, ADAMTS2, ADAMTS5, ADCY1, ADCY5, ADCY6, ADCY7, ADCY8, ADCYAP1R1, ADGRA2, ADGRB1, ADGRB2, ADGRL3, ADORA1, ADRA1D, ADRA2A, ADRA2C, ADRB1, AFF2, AFF3, AGAP2, AJAP1,
AJM1, AK5, ALDH1A2, ALX1, ALX3, ALX4, AMER2, AMN, ANK1, ANKRD33B, ANKRD34B, ANKRD44, ANKRD63, ANKS1B, APBA1, APBA2, APLN, APP, AQP2, AQP5, AR, ARHGAP31, ARHGEF26, ARX, ASCL1,
ASCL2, ASIC2, ASPNAT, ASTL, ASTN2, ATG9B, ATOH1, ATOH8, ATP10A, ATP2B3, ATP8B1, ATXN1, AVPR1A, B3GAT2, B3GNT6, B4GALNT1, BARHL1, BARHL2, BARX1, BARX2, BAZ1A, BCAN, BCL11A, BCL11B, BCL2,
BCOR, BDNF, BHLHA9, BHLHE22, BHLHE23, BHLHE41, BICC1, BMI1, BMP1, BMP2, BMP6, BMP7, BMPER, BNC1, BSX, C1QL1, C1QL2, C1QL3, C1QTNF4, C2CD4D, C3orf70, CA7, CABLES1, CABP7, CACHD1,
CACNA1C, CACNA1E, CACNA1I, CACNA2D1, CACNA2D3, CACNB2, CACNB4, CACNG4, CADPS2, CALN1, CAMK2B, CAMK4, CBFA2T3, CBLN1, CBLN2, CBLN4, CBX4, CBX8, CCDC177, CCDC3, CCDC92, CCK, CCNO, CCR9, CD24,
CD83, CDC50B, CDH11, CDH13, CDH2, CDH22, CDH23, CDH4, CDH6, CDH8, CDHR2, CDK14, CDK5R2, CDK8, CDKN1C, CDKN2C, CDX1, CDX2, CEBPA, CELSR2, CFAP65, CGAS, CHAT, CHD3, CHRDL2,
CHRM3, CHRNA4, CHST11, CHST2, CHST5, CHST7, CHSY3, CILP2, CITED1, CLEC2L, CLIC6, CLSTN2, CMSS1, CNIH3, CNNM1, CNPPD1, CNR1, COBLL1, COCH, COL12A1, COL19A1, COL27A1, COL2A1, COL4A1, COL4A2,
COL8A2, COLGALT2, COMMD3, CPEB2, CPEB3, CPNE2, CPNE7, CRABP1, CRHR1, CRLF1, CRTC3, CRYBG1, CSF1, CSMD1, CTNND2, CXCL12, CXCL14, CXCR4, CXXC4, CYP1B1, CYP24A1, CYP26A1, CYP26B1, CYP26C1, DACH1,
DDN, DEAF1, DGKI, DHH, DIO3, DIO3OS, DIPK1C, DISC1, DLGAP2, DLK1, DLK2, DLL1, DLL4, DLX1, DLX2, DLX3, DLX6, DLX6-AS1, DMBX1, DMRT2, DMRT3, DMRTA1, DMRTA2, DNAJA4, DNAJC22,
DOC2B, DOCK10, DOCK8, DPF3, DQX1, DRD4, DRD5, DRGX, DSCAM, DTX1, DUSP15, DUSP2, EBF1, EBF2, EBF3, ECEL1, EFNA5, EGR2, EGR3, EGR4, EHBP1, EIF5, ELFN1, ELFN2, EMILIN3,
EMX1, EMX2, EMX2OS, EN1, EN2, ENPP1, ENTREP2, EOMES, EPB41, EPHA5, EPHA6, EPHA7, ERBB4, ESPN, ESRRB, EVA1C, EVX1, EVX2, EYA4, FAM110D, FAM163A, FAM181B, FAM217B, FAM43B, FAM53B,
FAM78A, FAXC, FBN1, FBN2, FBXL3, FBXL8, FBXO41, FCRLB, FEV, FEZF2, FFAR4, FGF12, FGF16, FGF3, FGF5, FGF8, FGF9, FGFR3, FHDC1, FIBCD1, FIGN, FJX1, FLI1, FLRT2, FLT1,
FLT3, FMNL1, FNDC5, FOXA1, FOXA2, FOXB1, FOXB2, FOXC1, FOXC2, FOXD1, FOXD2, FOXD4, FOXE1, FOXE3, FOXF1, FOXF2, FOXG1, FOXI3, FOXL1, FOXL2, FOXO6, FOXQ1, FRAS1, FRAT1, FREM2,
FRMD4A, FRZB, FST, FSTL4, FUT4, FZD1, FZD2, FZD9, GAB2, GABBR2, GABRA1, GABRA2, GABRA5, GAD1, GAD2, GAL3ST1, GALNT14, GALNT16, GALNT17, GALNT3, GALNT6, GAS1, GATA2, GATA3, GATA4,
GATA5, GATA6, GBX1, GBX2, GDF6, GDF7, GDNF, GFI1, GFRA1, GFRA2, GFRA4, GHSR, GJA3, GJB2, GJC2, GJD3, GLIS1, GLIS3, GLRB, GNAI1, GNAL, GNAS, GP1BB, GP5, GPR101,
GPR150, GPR176, GPR25, GPR27, GPR50, GPR88, GPRIN1, GRB10, GREM1, GRID1, GRID2, GRIN2A, GRIN2B, GRIN2D, GRM6, GRM8, GRWD1, GSC, GSC2, GSG1L, GSX1, GSX2, GXYLT2, HAND1, HAND2,
HAPLN4, HAS2, HAS3, HCN4, HDGFL3, HECW2, HELT, HES5, HEYL, HHIPL1, HIC1, HIVEP2, HIVEP3, HLA-A, HLA-DQB1, HLX, HMGA2, HMX1, HMX2, HMX3, HOMER2, HOXA10, HOXA11, HOXA11-AS, HOXA13,
HOXA2, HOXA3, HOXA4, HOXA5, HOXA6, HOXA7, HOXA9, HOXB2, HOXB3, HOXB4, HOXB5, HOXB6, HOXB7, HOXB8, HOXB9, HOXC11, HOXC12, HOXC5, HOXC6, HOXC8, HOXC9, HOXD1, HOXD10, HOXD11, HOXD12,
HOXD13, HOXD3, HOXD4, HOXD8, HOXD9, HR, HRK, HS3ST2, HS3ST3A1, HS3ST3B1, HS6ST2, HS6ST3, HSF4, HSPA2, HTR1B, HTR6, HTR7, HTRA1, HTRA4, IER5, IGDCC3, IGF2, IGF2-AS, IGF2BP2, IGFBP5,
IGFBPL1, IGSF21, IHH, IKZF1, IKZF3, INHBB, INPP5A, INSM1, INSM2, INSRR, INSYN1, IQSEC3, IRF2, IRF5, IRX1, IRX2, IRX3, IRX4, IRX5, ISL1, ISL2, ISM1, ITPKB, ITPRIPL2, JAG1,
JHY, JPH2, JPH3, KAZALD1, KBTBD13, KCNA1, KCNA2, KCNA3, KCNC1, KCNC2, KCNC4, KCND2, KCND3, KCNG3, KCNJ4, KCNK10, KCNK12, KCNK13, KCNK9, KCNMA1, KCNQ5, KCNS1, KCTD1, KCTD12, KCTD8,
KDR, KIAA1549L, KIF26A, KIF26B, KIR3DL2, KIRREL3, KL, KLF14, KLHL14, KLHL23, KLHL31, KLRG2, L3MBTL3, LARP1B, LATS2, LBX1, LEF1, LFNG, LHFPL3, LHX1, LHX2, LHX3, LHX4, LHX5, LHX6,
LHX8, LHX9, LIN7A, LINGO1, LMO2, LMO4, LMX1A, LMX1B, LONRF3, LORICRIN, LPAR3, LRFN5, LRP2, LRRC7, LRRC75B, LRRFIP1, LRRK1, LRRN4, LTB4R2, LTK, LYL1, LYPD1, LYPD6B, LYSMD2, MACIR,
MACROD1, MACROH2A2, MAF, MAFA, MAFB, MAML3, MAMLD1, MAN1A1, MAN1C1, MAP3K21, MCC, MCIDAS, MDGA1, MDGA2, MECOM, MEGF11, MEIOC, MEIS2, MESP1, METAP1D, MFHAS1, MFSD2A, MFSD6, MIXL1, MLLT3,
MMP15, MN1, MNX1, MRAP2, MSX1, MSX2, MYORG, MYRIP, NALF2, NBEA, NBL1, NCAN, NCKAP5, NCS1, NDNF, NECAB2, NEFH, NEFL, NEGR1, NELL1, NELL2, NES, NETO1, NEURL1B, NEUROD2,
NEUROG1, NEUROG2, NEXN, NFATC1, NFIA, NFIX, NHLH2, NHS, NIN, NKD1, NKX1-2, NKX2-1, NKX2-2, NKX2-3, NKX2-4, NKX2-5, NKX2-6, NKX3-2, NKX6-1, NKX6-2, NLGN1, NOG, NOL4, NOL4L, NPAS2,
NPAS3, NPNT, NPR1, NPR3, NPTX1, NPTX2, NPTXR, NR2E1, NR2F1, NR2F2, NR4A2, NR4A3, NR5A1, NRG3, NRL, NRP1, NRP2, NRXN1, NRXN2, NSG1, NT5E, NTN1, NTN4, NTNG1, NTNG2,
NTRK1, NTRK2, NXPH1, NYX, OCLN, OLIG1, OLIG2, OLIG3, ONECUT1, ONECUT2, ONECUT3, OPRD1, OSBP2, OSBPL6, OSGIN1, OSMR, OSR2, OTP, OTUD7A, OTX1, OVOL1, OVOL2, OXT, OXTR, P3H2,
PANK4, PAPPA, PAQR9, PARD3B, PARP12, PARP8, PAX1, PAX2, PAX3, PAX5, PAX6, PAX7, PAX8, PAX9, PCDH1, PCDH10, PCDH17, PCDH19, PCDH7, PCDH8, PCDHA1, PCDHA10, PCDHA11, PCDHA12, PCDHA2,
PCDHA3, PCDHA4, PCDHA5, PCDHA6, PCDHA7, PCDHA8, PCDHA9, PCDHAC1, PCDHAC2, PDE10A, PDE3A, PDE3B, PDE8B, PDGFRA, PDZRN3, PELI2, PENK, PFDN4, PGR, PHF24, PHOX2B, PHPT1, PITPNM3, PITX1, PITX2,
PKDCC, PKIB, PKNOX2, PKP1, PLCB2, PLCG2, PLCL1, PLCL2, PLD5, PLEKHA2, PLEKHG3, PLPP4, PLPPR5, PLS1, PLXNA4, PLXNC1, PLXND1, POPDC3, POU3F1, POU3F2, POU3F3, POU4F1, POU4F2, PPARG, PPM1H,
PPM1L, PPP1R14C, PPP1R1B, PPP1R3D, PPP1R42, PPP1R9B, PPP2R2C, PRDM12, PRDM13, PRDM16, PRDM6, PREX2, PRICKLE1, PRKD1, PRKG1, PRKG2, PRMT8, PROK2, PROX1, PRR16, PRR18, PRRT4, PRRX1, PRSS12, PRTG,
PSD, PTF1A, PTGER3, PTGER4, PTGR3, PTH1R, PTHLH, PTPRD, PTPRM, PTPRT, PTPRU, PTX3, PXDC1, RAB11FIP4, RAB3IP, RALGAPA1, RALYL, RAP1GAP2, RASAL3, RASD2, RASEF, RASGEF1C, RASGRF1, RASSF5, RAX,
RELN, RET, RETREG2, RFTN1, RGL1, RGS10, RGS6, RGS7BP, RHBDL3, RHOBTB1, RIMS1, RIPK4, RIPPLY2, RNF150, RNF220, RPRML, RSPO1, RSPO3, RTN4R, RTN4RL1, RTN4RL2, RUNX1T1, RUNX2, RUNX3, RYR1,
S1PR5, SALL3, SAMD4A, SAMD5, SARM1, SATB1, SATB2, SCARA3, SCARF2, SCN4B, SCN8A, SCRT1, SCUBE2, SDK2, SEL1L3, SEMA3D, SEMA5B, SEMA6A, SEZ6L, SFI1, SFRP1, SFRP5, SFTPC, SGCZ, SGK3,
SGPP1, SH3PXD2A, SH3RF3, SHC3, SHE, SHH, SHISA3, SHISA6, SHOX2, SHROOM1, SIAH2, SIDT1, SIGLEC15, SIM1, SIM2, SIX2, SIX3, SIX6, SKOR1, SKOR2, SLC16A2, SLC18A3, SLC1A2, SLC22A23, SLC24A2,
SLC24A4, SLC25A21, SLC26A4, SLC2A13, SLC30A3, SLC32A1, SLC35D3, SLC39A8, SLC41A2, SLC43A1, SLC44A5, SLC4A4, SLC60A1, SLC6A11, SLC6A2, SLC6A20, SLC6A4, SLC7A2, SLC8A1, SLC8A3, SLC9A2, SLCO3A1, SLIT2, SLIT3, SLITRK5,
SMAD9, SMARCA2, SMARCD3, SMG6, SNAP91, SNPH, SNTB1, SOBP, SORCS1, SORCS3, SOS2, SOST, SOWAHA, SOWAHD, SOX1, SOX17, SOX18, SOX21, SOX3, SOX6, SOX7, SOX9, SP5, SP8, SP9,
SPATA24, SPEG, SPHK1, SPOCK1, SPON1, SPTBN2, SSBP2, SSTR1, SSTR4, ST3GAL6, ST6GAL2, ST8SIA2, ST8SIA6, STK39, STXBP6, SYNDIG1, SYNDIG1L, SYT10, SYT12, SYT6, TACSTD2, TAFA2, TAL1, TANK, TBC1D1,
TBC1D2, TBC1D4, TBR1, TBX1, TBX15, TBX18, TBX2, TBX20, TBX21, TBX4, TDRD6, TESC, TFAP2A, TFAP2E, TGFB2, TGFBR3, THRB, TLCD4, TLL1, TLX1, TLX2, TLX3, TMCC3, TMEFF2, TMEM121B,
TMEM132D, TMEM132E, TMEM163, TMEM171, TMEM178A, TMEM229A, TMEM54, TMEM59L, TMTC1, TNFAIP2, TNFRSF11A, TNFSF11, TP73, TPM1, TRHDE, TRIL, TRIM47, TRIO, TRNP1, TRPC3, TSHZ1, TSHZ3, TSPAN18, TSPAN5, TWIST1,
TWIST2, UBD, UGT8, UNC5B, UNC5C, UNCX, VASH2, VAV3, VAX1, VAX2, VEPH1, VGLL2, VOPP1, VSTM2B, VSTM4, VSX1, VWA2, VWC2, WNK2, WNT1, WNT10A, WNT10B, WNT11, WNT2B, WNT3A,
WNT5A, WNT5B, WNT6, WNT7A, WNT7B, WNT8B, WNT9B, WRAP73, WSCD1, WSCD2, WT1, ZBTB16, ZBTB7C, ZDHHC14, ZEB2, ZFHX4, ZFPM1, ZFPM2, ZHX2, ZIC1, ZIC2, ZIC4, ZIC5, ZMIZ1, ZNF316,
ZNF385B, ZNF423, ZNF467, ZNF503, ZNF536, ZNF664, ZNF703, ZNF800, ZNF804A

Gene set: ChIP_JARID2_20064375
Study: PMID:20064375
